# nci-h128 cell

Organism: Homo sapiens
Source: Harmonizome dataset TISSUES Text-mining Tissue Protein Expression Evidence Scores
Set type: tissue
Association: protein-tissue associations from automated text-mining of biomedical literature
Measurement: association by text-mining

Small cell lung cancer cell line. (BRENDA Tissue and Enzyme Source Ontology, BTO_0003025)

Genes (10):
CRKL NBPF10 IL3 PAX5 TYRO3 PAX2 PXN IGHV3-30 MET RET
